# ZNF322 (zinc finger protein 322)

Organism: Homo sapiens
Source: ChEA3 tissue library, adipose
Content: genes co-expressed with the factor in samples of this tissue

Co-expressed genes (300):
CWC15, FAM91A1, ZFP90, OBI1, OR2C3, ZNF550, ZNF845, ZNF57, MRPS31P4, ZNF137P, PPP1R2, PTCHD3P1, SCAMP1, LRRC7, RPSAP41, UBXN8, RP11-453E17.3, RP11-111F5.5, SLC30A5, RP11-815J4.6, MS4A15, YTHDF3, RPL23AP64, PFN1P6, RP11-23J9.7,
MIPEPP3, CTD-2313N18.7, RP11-369J21.13, HSPA14, RP11-382B18.5, ERLEC1P1, RP11-848G14.2, AC092835.2, RP11-65B7.2, RFPL1, DUXAP8, TPTE2P5, CCDC192, CDH9, INHCAP, PFN1P4, BBOF1, AC004381.8, AC009120.3, RP11-157F24.1, GOLM2, ACSM4, BP-2171C21.2, WEE2, CEP164P1,
RP11-113C12.4, RP11-6B6.3, AC016582.2, ZNF267, CTD-2285G11.1, HSFY2, RP11-77K12.5, RP11-508N22.9, PRSS51, OR8T1P, RP11-145E5.5, RP11-402G3.3, ANKRD18CP, RP11-157L3.6, ZNF705EP, SRP54-AS1, ENPP7P4, ANTXRLP1, PGBD4P3, ATE1OSP, CASP8AP2, CTC-295J13.3, ENPP7P3, RP11-23J9.6, RP11-403I13.4,
DEFB109B, RP11-119J18.1, RNY4P13, ACMSD, XXBAC-BPG181B23.6, RP11-84A14.6, RP11-672F9.1, RP3-465N24.5, GRM5, RP11-303G3.6, KIZ, RP11-613H2.1, GLUD1P2, C3orf85, CDX1, RP11-553K23.2, RP11-586K12.13, RPL7P42, GUCY2C, CTD-2547E10.6, NBPF5P, UGT2B17, ALPI, SPINK7, PFN1P3,
SPTLC1P1, TRGV1, ZNF705A, RP11-404P21.9, RP11-403I13.9, SIGLEC22P, SMURF2P1, GPR79P, LGALS9DP, RP11-330M2.4, PPP1R2P1, RP4-614O4.11, RPS21P4, GLUD1P6, IFITM4P, RP13-210D15.9, XX-FW81066F1.2, AC005779.2, RP11-15B24.3, RP11-64D22.5, RP11-213G2.1, SLC39A12, RP11-343C2.7, SLC25A24P1, AC007389.1,
CYP4A26P, MRPL35P3, PARP4P3, CEACAM20, AF001550.9, COX7BP2, RP11-55J15.2, DPPA2P4, SI, ANKRD62P1, FAM25A, CYP4A27P, CPLX3, RP11-50E11.2, DEFB109A, BMS1P4, AP005242.1, UBE2L2, FAM91A3P, AKR1C8, MRPL42P4, HCG22, CCDC196, RPL23AP34, RPS10P14,
RP11-392E22.5, RP5-937E21.8, AC007272.3, OR52H2P, CLCA4, RP11-885B4.2, AGAP13P, ZCCHC12, PTP4A1P6, RP11-474N8.9, ANOS2P, RP11-262H14.11, AC144568.4, HNRNPA1P7, RP11-741G21.1, CSPG4P5, SPDYE18, OR6F1, RP11-433C9.3, RP11-119D9.4, DEFA6, AC130709.1, DDN, ARSLP1, FSTL5,
UBE2Q2P6, RP11-123K3.4, BRINP3, CTXN2, RP11-848P1.9, CLVS2, CIMIP6, OR2A4, ENPP7P1, DASS-23B5.1, PDE4DIPP4, HMGN2P27, CHRM1, FAM3D, KRTAP5-2, CKS1BP7, RP11-605P22.1, RP11-343C2.9, GPR61, BMS1P22, AC010547.9, PPP1R2P4, APOA4, CTD-2666L21.1, RP11-307N16.6,
CD99P1, KCNK4, RP1-37E16.12, KCNJ4, CALML3, SMIM2, TMEM238L, SERPINA15P, CTNNA2, CFAP47, NUS1P2, RNASE7, RAB40AL, LCT, MBL3P, LINC00674, RP11-193F5.4, AC000095.12, RP11-295P9.13, ST3GAL1P1, OR51B5, HMGN2P38, SERTM2, RP11-204M4.2, RP11-402G3.5,
PPP1R2P2, CTD-2104P17.1, RP11-248C1.3, RP11-1223D19.2, ZP3RP, RP4-533D7.3, RP11-454P7.3, RP11-15H20.8, LILRA4, CA7, H3P4, GJA9, RP11-697N18.3, LAMP5, RP11-686G8.1, CTD-2207L17.1, RP11-27I1.4, MRPS31P5, PTMAP4, RPL23AP53, AC025263.3, LINC03124, DEFB109D, KRT18P12, EEF1DP2,
FAM187B2P, ZNF816, FAM25BP, RPL23AP51, TDH, RP11-506K19.1, GIMD1, RP11-322N21.2, TRIM26BP, RPL23AP11, CH17-270A2.2, OR3A3, RPL23AP1, RP11-425L10.1, LRRC37A6P, AC023908.1, DEFB131A, PLGLB2, CCL27, RP3-391O22.3, ST7, AP002884.2, MGAM2, SUGT1P3, RP11-506B6.7,
AC007228.8, RP11-1223D19.1, RP11-401E9.3, RP11-496I2.5, LA16C-60H5.7, TRIM31, RP11-407P15.1, RFPL2, CR848007.2, AC096579.13, KRT18P7, RP13-210D15.4, AC129778.2, UPK1A, WASHC2FP, SLC17A6, OR2A1, DCP1A, UGT2B7, GLYCAM1, NBEAP3, RP11-74C1.2, LYPD8, RP11-100G15.12, BMS1P17
